Organism: Homo sapiens
Source: ChEA3 tissue library, endocrine glands
Content: genes co-expressed with the factor in samples of this tissue

Co-expressed genes (300):
RP11-752P2.2, RP11-404P21.8, RP11-172F4.2, TXNDC2, PRR25, TWIST2, SPCS2P1, PPIAP27, RP11-417J1.3, ADH5P4, RPL17P26, PSMD8P1, CALHM5, POTEB, CFL1P6, LLNLR-271C9.1, PRSS59P, IPPKP1, RP11-126O22.9, U66059.29, RP1-56K13.6, RP11-748L13.7, RPL37P1, PTGER4P2, RP11-813P10.2,
NIFKP3, FABP5P1, KRTAP10-6, CCR12P, RP11-748L13.2, MTND4P5, OR1K1, RP11-432F4.2, RP11-453D16.2, RPS20P5, RP4-603I14.3, CIR1P1, RPL35AP32, AC004980.8, OR7E104P, RP11-169K17.2, TEDDM2P, CBX1P1, BTF3L4P4, MTND1P27, CTD-3107M8.1, OR5F1, RP11-83M16.1, RP11-365H23.1, CBX1P3,
RP4-654H19.2, GABRB1, RP11-550C4.4, MIX23P1, EIF4BP8, RHBDF1P1, CTD-2528L19.3, OR52N4, AC133141.1, RP11-629F19.1, SAGE4P, RP11-777B9.4, DRD5, RP11-380G5.3, RP11-318A15.7, SNRPGP10, SP3P, RP11-368J22.2, RP11-49G2.4, OSTCP1, RP11-8P13.1, RPS27AP2, AC108448.2, RNASE13, RP11-401N16.2,
CH17-8C20.5, AC004129.9, TMEM270, RP4-725G10.3, PPIAP23, RP11-486O13.3, BOLA3P3, RPL12P15, DQX1, RPL37AP1, RPSAP66, RP11-167N24.3, RPS18P6, HNRNPA1P65, MEX3A, RPGR, RAD23BP1, CTD-2515H24.1, NUP210L, RP1-140K8.2, SPDYE19P, NTSR1, BOLA2P2, RPL17P25, TSSK6,
SYCE2, EYS, GPR63, GS1-21A4.2, PGM2, ARX, AGGF1P8, MTND4P4, RP11-298C3.2, RPL7AP3, TSGA10IP, ADAM8, AC080125.1, CDC7, RDH14, CYP2AB1P, CTB-31N19.4, RPL36AP29, MUCL1, MYL12BP1, RPS3AP43, WASHC2FP, PABIR1, MATN4, PI3,
AC138517.6, SMIM12, GNPDA2, DNAJC19P1, MLC1, ALMS1P1, ZNF426, VWA3B, RPL35P4, SAMM50, GXYLT1P5, RTN4IP1, PFN4, RPL5P14, AC109829.2, YWHAZP3, CNGA4, PMCHL1, KRT18P60, RP4-781L3.1, RP11-342F17.2, WASHC2EP, RP11-20I20.1, TTLL2, HENMT1,
HNRNPA3P7, AF121897.4, LRRC71, RP11-520H14.1, RPL37AP8, RP11-510M2.7, AC008810.1, AL135745.1, RP11-8J23.1, NPM1P31, GATA4, NXNL1, RP11-21G15.1, VDAC1P4, SYT3, RP11-221H10.2, RP11-364M6.1, CTD-2207O23.10, SPDYE9, OR7A17, JPH4, NFE2L3P1, LAMTOR3P2, RP11-390F4.2, PFN1P11,
RP11-305L7.5, RP11-398J16.1, RP11-728C8.1, RP11-603J24.7, NXPE4, DYNLT4, EXO5, OTOG, RPS3AP14, RP11-407P18.1, RPL21P42, PDSS1, BLK, RP11-70F11.2, ANXA8, RP11-379B18.1, CCDC82, RPL6P8, RAET1E, GDPD2, USP45, SNAI2, SNAPC5, LINC01347, RNF25,
RPS11P6, SNX24, TNPO3, CFL1P4, EID2B, FOXH1, TLCD5, CTD-3214H19.12, UBE2V1P2, UBE2J2, RP11-165H4.2, TTC41P, FAM169BP, SLC35E1P1, SRD5A2, CTC-329H14.1, AC107982.4, IL17RB, ASB10, FAM241B, WRAP73, MYO16, AC009302.2, RP11-2C24.9, RPL35P2,
RP11-438L7.3, RP11-262D11.2, RPL9P18, MAP1A, SAC3D1, SOX8, RP11-203I2.2, RPL5P32, PRDM14, OR8S1, TRIM27, NEDD1, VWC2L, GAPDHP24, CARM1LP, RP11-360D2.2, CD79A, MND1, AC073551.1, AC092106.1, RNF223, CTD-2302E22.1, CELA2A, RP11-158C21.2, RP11-269M20.1,
AC010412.1, AC022405.1, ACP3, WDHD1, SRPRB, RP11-126D17.1, ARF5, ZNF581, LACTB2, RSBN1, HNRNPA1P56, RPSAP46, CTD-3105H18.14, RP11-24M17.3, LEFTY2, OTULIN, VWDE, HTR7P1, DCP1B, C8orf58, LSG1, RP11-99A14.1, CPHL1P, CFL1P5, CTC-444N24.9,
CORO2B, RP11-219G10.1, KATNAL1, TMEM200A, ZNF609, C19orf47, RP11-83M16.3, REXO1L6P, RPS19P1, RP3-347M6.1, POLE2, ANKRD13C-DT, SLC1A3, SERPINB4, DPH3, RP11-400K9.1, RP11-849F2.10, CLP1, NUBP1, ZMAT5, CLDN10, CTD-2325A15.3, RP11-481H12.1, OR4F13P, ACTG2

Transcription factor: ZNF92 (zinc finger protein 92)
